MP:0008670 decreased interleukin-12b secretion
Mus musculus, Enrichr library MGI Mammalian Phenotype 2017

Set type: genes associated with a phenotype

Genes (14):
- CCL13
- Clec4n (C-type lectin domain family 4, member n)
- Fcer1g (Fc receptor, IgE, high affinity I, gamma polypeptide)
- Ifngr1 (interferon gamma receptor 1)
- Ikbkg (inhibitor of kappaB kinase gamma)
- Irak4 (interleukin-1 receptor-associated kinase 4)
- Lgmn (legumain)
- Ticam1 (TIR domain containing adaptor molecule 1)
- Tirap (toll-interleukin 1 receptor (TIR) domain-containing adaptor protein)
- Tlr2 (toll-like receptor 2)
- Tlr5 (toll-like receptor 5)
- Tlr7 (toll-like receptor 7)
- Tlr9 (toll-like receptor 9)
- Tnip1 (TNFAIP3 interacting protein 1)
